Gene list: hsa-miR-3616-3p
Species: Homo sapiens
Database: Harmonizome dataset TargetScan Predicted Conserved microRNA Targets
Link: http://www.targetscan.org/cgi-bin/targetscan/vert_70/targetscan.cgi?mirg=hsa-miR-3616-3p
Set type: microRNA
Association: target gene-microRNA associations predicted using conserved miRNA seed sequences
Measurement: association by computational motif search

Genes (224):
S100A10, RAB21, PEG10, MLLT11, HMGB3, KMT5A, CMTM4, UVRAG, GPSM3, SIX2, CMIP, TET3, CDC42BPA, PARP6, MTFR1L, OGT, FUT8, TENT4A, IL9R, CLPB, SYT11, ADCY6, CCDC87, VSIG4, MAN2A2,
NRIP3, SH3GL2, HMBOX1, BPTF, RALGAPA2, KBTBD13, ZNF185, THRA, PRRT4, PRPF40B, NFYC, CARNS1, EIF2S1, QKI, SYN2, THEM6, ELP5, RMND5B, SUPT6H, ARID3B, WDR82, SORT1, SOBP, KDM4A, EFCC1,
RHOV, NCAM2, RBM12B, STXBP1, TEX261, SYT1, ZFAND5, NFATC3, FGF5, CACNB3, CSF1, CPSF7, MMP24, DNAJC11, BCL2L2, EIF4B, CDCA7, CAPN6, NRG3, SPRING1, CAP1, IL2RB, BCKDK, TMEM170B, PLCG1,
ZNF385A, ARFIP2, TBC1D20, N4BP1, TSPYL2, HEPACAM, SLCO2B1, FOXN3, HDLBP, NQO1, GALNT17, SMARCD1, ALAD, LRRC8B, MARK4, SPPL3, VPS39, SLC8A2, MPZ, PPP1R9B, ATP6V0A1, HOXC5, DIP2C, SAP30L, ATXN7L3B,
DELE1, LHFPL4, ARL4A, SLC6A2, PCGF5, PGD, KCNQ4, C17orf75, PI4KB, CCND3, CIC, INTS3, ZBTB7B, IFFO2, PURB, DNAJB12, SEPTIN3, CTSC, LIN28A, SCUBE3, NHLH1, DRAXIN, STX1B, STIP1, SMDT1,
IKZF4, SUV39H1, IGSF3, BCL7A, CNNM4, SRRM4, TMEM88, SLC22A8, SMG5, NR2C2, NPAS3, MEF2D, MAP3K14, IPO9, TNS2, LGI3, ZNF697, CA7, FSCN1, LMX1B, REPS2, CCDC97, APH1A, GGCX, NCKAP5L,
EEIG1, SRRM3, PLXNA1, NCOA5, GATAD2B, MBD6, FBRS, ZNF3, NDEL1, KMT2D, CNTN2, PSD4, CSTPP1, BSN, ZNF740, RAB1B, PAX7, MED22, FBXO41, CNIH2, LGI2, KCNK3, ATXN7L3, TTC9, POU2F2,
TRIM3, SV2A, RPP30, CBX5, FHIP2B, SAMD10, NR1H2, GNAI2, ZC3H12A, ITGA10, ARMH3, KPNA6, PTPN3, SSH1, MOCS1, RIMOC1, RHOBTB2, PRR3, TRAF4, DCX, WDTC1, SOCS7, KCNH1, IGF2BP1, NECTIN4,
CALU, OTUB2, IRGQ, DCLK1, TMEM201, ACVR1C, CYB561D1, SOX12, PODNL1, FMNL3, AAK1, TTBK1, NEUROD2, NPTXR, RGS6, FAM53B, SLC31A1, ZDHHC9, NOS1, RBFOX2, NFAM1, POU2F1, MTMR3, TRAF3
